Organism: Xenopus tropicalis
Source: Gene Ontology annotations
Aspect: cellular component
Evidence codes: IBA biological aspect of ancestor

Genes annotated directly (1):
- lsr (lipolysis stimulated lipoprotein receptor): is active in, IBA

GO term: tricellular tight junction
An specialized occluding junction where three epithelial cells meet. It is composed of a branching network of sealing strands that run perpendicularly to the bicellular tight junction at the point of contact between three epithelial cells in an epithelial sheet.
Identifier: GO:0061689
Parent terms: is a tight junction
